annulate lamellae
Homo sapiens, Harmonizome dataset COMPARTMENTS Text-mining Protein Localization Evidence Scores

Stacks of endoplasmic reticulum (ER) membranes containing a high density of nuclear pores, thought to form from excess nuclear membrane components, that have been described in a number of different cells. Annulate lamellar membranes are continuous with and embedded within the ER. (Gene Ontology, GO_0005642)

Set type: cellular component
Association: protein-cellular component associations from automated text-mining of biomedical literature
Measurement: association by text-mining

Genes (34):
- NUP153 (nucleoporin 153)
- NUP214 (nucleoporin 214)
- RPL23A (ribosomal protein L23a)
- NUP50P1 (nucleoporin 50 pseudogene 1)
- NUP50 (nucleoporin 50)
- NUP98 (nucleoporin 98 and 96 precursor)
- NUP93 (nucleoporin 93)
- ASMT (acetylserotonin O-methyltransferase)
- NUP88 (nucleoporin 88)
- ENO2 (enolase 2)
- CCNB2 (cyclin B2)
- AANAT (aralkylamine N-acetyltransferase)
- NUP62 (nucleoporin 62)
- NUP107 (nucleoporin 107)
- TPR (translocated promoter region, nuclear basket protein)
- MEN1 (menin 1)
- MFGE8 (milk fat globule EGF and factor V/VIII domain containing)
- NUTF2 (nuclear transport factor 2)
- CDK1 (cyclin dependent kinase 1)
- RANBP2 (RAN binding protein 2)
- SERPINA1 (serpin family A member 1)
- LMNB1 (lamin B1)
- SLC6A4 (solute carrier family 6 member 4)
- HSD3B1 (hydroxy-delta-5-steroid dehydrogenase, 3 beta- and steroid delta-isomerase 1)
- RNASE1 (ribonuclease A family member 1, pancreatic)
- CLEC3A (C-type lectin domain family 3 member A)
- XRCC6 (X-ray repair cross complementing 6)
- CLEC2B (C-type lectin domain family 2 member B)
- CLEC10A (C-type lectin domain containing 10A)
- PTH (parathyroid hormone)
- G6PC1 (glucose-6-phosphatase catalytic subunit 1)
- EMD (emerin)
- SRY (sex determining region Y)
- MET (MET proto-oncogene, receptor tyrosine kinase)
